uropod retraction
Dictyostelium discoideum, Gene Ontology annotations

The process in which a uropod detaches from the cell substrate and retracts the rear of a migrating cell.

Identifier: GO:0034461
Parent terms: is a uropod organization
Aspect: biological process
Evidence codes: IMP mutant phenotype

Genes annotated directly (3):
- mhcA (myosin II heavy chain): involved in, IMP PMID:18388319
- pten (3-phosphatidylinositol 3-phosphatase): acts upstream of or within, IMP PMID:19515202
- talA (hypothetical protein): acts upstream of or within, IMP PMID:22826231
